Gene list: SMARCA4-20176728-TROPHOBLAST STEM CELLS-MOUSE
Species: Mus musculus (genes given as human orthologs)
Database: Harmonizome dataset ChEA Transcription Factor Binding Site Profiles
Study: PMID:20176728
Set type: transcription factor binding site profile
Association: gene-transcription factor binding site profile associations from low-throughput or high-throughput transcription factor functional studies
Measurement: association by data aggregation

Genes (1060):
SHQ1, PLEKHG3, RABGAP1, UNC5B, S100A3, MYH7, TXNDC11, SLC16A6, GPX1, LEO1, WDR1, ARMC5, NDUFB10, FDFT1, PPFIBP1, ENPP7, FXYD1, PNPLA7, BNIP3, SNX9, BTBD9, LGALS3, NFE2L2, NFIL3, SERTAD2,
M6PR, BLK, TTBK2, BCL10, PAK6, OSBPL3, ATP13A1, FAM185A, CLIC1, ALDH7A1, CCNT1, SS18L1, ARPC1B, KAT7, PDCD2L, FRMD8, PPP1R9A, MXD1, SLIT3, SMAD2, SNRNP48, MUC4, VEZF1, SH3BP4, TENT4A,
ZNF326, PRSS23, INSM1, FAM131B, BMPR1A, CSRP1, CCN1, AAMDC, ANKRD27, EFHB, KMT2D, LZTFL1, CREBRF, MRPL17, ZFP1, NOCT, PTBP3, SEC23A, ERCC1, FGFBP3, FBXO46, ADTRP, DORIP1, SEC22C, VPS37C,
TMCC3, MCMBP, PLA2G7, CITED2, NALF2, HEMGN, BATF2, APLP2, RAB31, CDC5L, TMEM231, DAB2, DSG2, ZDHHC20, SLC45A3, PDLIM1, NRCAM, MAG, HAX1, RRP15, TMEM268, OGFOD3, DLK1, EFS, GLYCTK,
SIRAL1, RACK1, SEPTIN11, FOLR1, CIBAR1, NCBP3, SLC4A8, PREP, RPL39, GOSR2, SMARCA5, ANXA7, DNAAF6, TP73, STK25, TAGLN2, SP1, HIF1A, PLCG2, CNOT9, GTPBP1, MSX2, CD27, ORMDL3, RNASE4,
GPX7, SH3RF2, GNA11, KANSL2, DHX36, MTCH1, PCYT2, LITAF, UBE2L6, RHOF, NECTIN2, B4GALT1, ERI2, WWC1, GJB3, RPL12, UBAC2, CHMP4B, GYPA, ZMAT3, PHF19, COQ8A, SERPINE2, ODF2L, DCAF12,
COL16A1, EPN1, PTPRE, MECR, RHOA, GABARAPL2, CYP27A1, PLEKHO2, TMBIM4, ZFAT, EMP1, KTN1, ARHGAP17, ARGLU1, CSE1L, ANGEL2, MIP, DOCK4, IGF1R, SLC38A2, ACSM3, PRPF4, HEATR3, PTMA, GATA2,
SBDS, LRRC58, HSPA4, WASHC3, FAM149B1, MRPL14, HEG1, PSMD1, KLHL2, DCAF5, MRE11, PPM1D, KRT19, KIR3DL2, IQGAP1, MAP3K8, TNFRSF14, RRP8, USP53, LIMK2, B3GNT7, TUBA3C, INSIG2, GSE1, VPS26A,
SGSM3, SHISA5, CLPSL2, CTBP2, RIPK4, REPS1, B3GNT2, EXT1, RTN4IP1, CTNNB1, KCNB1, GM2A, CLK4, PPP2CA, OTUD7B, CCL24, BAG1, LNX2, SUV39H2, PPP1R13L, TXNRD2, PDCD7, TSC22D1, IFNE, DAPK1,
U2SURP, CLDN6, VPS37A, MYO10, ZBTB1, MPPE1, SUGT1, GCNT1, WDFY2, PTPRG, MTHFR, BEX3, C11orf52, FOXJ1, GLIS3, COQ2, DUSP13B, ELOVL1, ZNF462, CHUK, ZMIZ2, STRADA, VAMP3, PDPN, PEX5,
SEC62, CCM2, CDC50B, ATP5PD, SLC46A1, PODXL, DNAJB9, CEP170B, CD300LG, EWSR1, AFG2A, FLT1, DOCK6, TPTE2, TCF3, GPR152, RNASEH2A, ZFYVE1, SLX4, SLC52A1, TXNDC12, DCP1A, SLC25A42, JUNB, PMM2,
KLHL5, TRERF1, AJUBA, EXOSC2, CLEC4G, GXYLT1, TALDO1, USP2, ENDOD1, COPG1, ACTB, EYA3, ITGA7, ARID3C, EDEM3, SLC44A3, MYH14, MAP3K20, IDO2, ODF1, SLC35C1, ROCK2, LPAR3, SQSTM1, DUSP14,
RAB5A, ENO1, ENG, GOLGA7B, GSTT2, WAPL, BACH1, STEAP1, RAI14, MFGE8, FAM3D, SIRT6, VCL, PPT2, PTPRT, BRD2, PRKCB, RNFT2, R3HCC1L, SCMH1, AHCY, PIK3CB, NUDT6, ERGIC1, TPT1,
PPARG, SSBP3, STX1A, LMBRD1, HUS1, SLC22A5, SRSF3, MKS1, S1PR1, PDIK1L, IFNA4, PRSS30P, RSL1D1, ROBO4, CA6, NUB1, DPPA2, SPOP, NHERF2, ZNF790, PARD6B, TRIB1, NRF1, FNBP1, ADGRG1,
ARPC4, CNOT8, SREBF2, LDB1, SORBS3, PTK2B, DIDO1, YWHAZ, ARHGEF18, ARVCF, UPK3B, KLC2, UBTD1, UBA3, SGMS1, CTSB, ABHD6, GNPTAB, NLK, ZNF367, EML6, CALU, SRRM1, FAM107B, H4C8,
CMTM8, KRT8, ADGRG7, RNF41, PLAU, SLC29A2, ALAD, TMEM165, MIB2, GRB2, ZNF207, EIF4E, RASSF3, SLC35A3, ABCB8, UFD1, MBP, PPP1CC, ATE1, MATR3, MMP17, ABCC4, DNAAF10, NFX1, SOD1,
TMEM37, PGCKA1, SMNDC1, CLRN1, TMEM183A, BAMBI, MEIS1, SFMBT2, PGRMC1, RALBP1, ECT2, MBNL2, REEP3, SLMAP, SPINK8, CDKL3, ACVRL1, ZFP36L1, CD96, PAWR, ERBIN, PHOSPHO1, UACA, PSMB6, ILRUN,
ODC1, ANXA5, IBA57, KLF5, TNFAIP1, SOST, ALK, SMURF1, AOX1, HMBS, TFCP2L1, SLC26A2, VCP, NF1, CD300A, TMED10, CSPG5, UGGT1, ZFHX3, HSPA8, SPATA1, EIF4A3, TULP4, ELMO2, PLIN3,
POLH, PIP5KL1, BSPRY, PDE7B, RNF149, TMPRSS11D, CANX, COPZ2, TMIGD1, PKN2, PRXL2A, CHCHD4, CRH, TRMO, APOA5, CCNT2, PLA2G6, FRS2, ZKSCAN3, ZNF496, CDKL4, IL25, DCAF11, ARHGEF7, SACK1H,
PRSS12, FARSB, SFR1, CARD19, KLHL18, CLDN4, AKAP19, RAP1A, PHC1, METTL17, DOCK2, MIA2, SV2A, ATP6V1F, SUB1, ARRB2, PRAG1, RALY, COPS7A, RAB20, ADIPOR2, CCDC150, MKRN1, TOMM20, JMY,
USP54, CNTLN, ATL3, TNFSF11, SLC16A11, MGAT5, TGFBR1, GSG1, TXNRD1, PCOLCE, C14orf93, RCAN1, HYAL1, CYB5R4, KDM2B, MYL4, PKM, KLC3, NEFL, ITGAV, RTRAF, FTH1, DYNLL1, BCAS3, IGSF9,
PSMC4, GALNT7, SRC, TRPM1, CHRNE, PSMC1, CTHRC1, KIF26B, LIG4, NHLH2, EFNA3, ZBTB2, C5orf52, CSF1R, MPZL2, KAT6B, PLCD3, SLC2A1, ATG16L1, TSPAN9, CREB3L2, AXIN2, LDHA, METTL8, PIM1,
PPEF2, PIGW, FAF1, EMC8, SRSF2, SLC11A2, PHC3, DIMT1, SMG7, ATM, RBBP7, ACAP1, PIWIL4, COPS2, ICAM1, TXNIP, CTNNA1, LAMC2, INTS8, EHBP1, SLC2A4, CCT5, ST6GAL1, LIPE, DDI2,
BCAS2, EFNA5, ADAM10, SRGAP3, DTNBP1, SNX10, VDR, CYLD, SLC25A11, FMNL3, TJAP1, PCYOX1L, NLGN1, EXPH5, SNRNP27, GTF2A1, TRMT9B, UBALD2, TTYH3, WEE1, SF3B1, MALT1, FRAT2, STARD10, HBEGF,
LSM12, RNPEP, SGF29, RPL41, FBF1, RRP1B, EIF2AK3, DAB2IP, SMAD7, EPHX2, NARS1, CENATAC, CSN3, PSMB2, MID1, CTDP1, SLC19A2, TGIF1, MEDAG, RLIM, ACOT1, B3GALNT2, TMEM40, YWHAG, NCOA5,
SP4, S1PR2, NUP153, CSDE1, PLAUR, RHOBTB2, KLHDC8A, S100A10, EEF1G, ZNF646, ELF1, F2R, KLF7, FEM1C, IVNS1ABP, SCAMP1, SLC10A6, SLC35D1, TMEM161B, GORASP2, PTPN11, ACYP1, UBE2M, PNMA1, MICU1,
LRRC8D, CLIC4, RAB30, SLC45A4, SF3B5, KCTD10, ABHD4, NUMA1, OSM, CCDC77, ARHGEF19, ETV5, PPARD, SV2B, G3BP2, NPPB, NEBL, SOX13, FOSB, DNAJB1, EIF1AX, PFKFB2, YIF1A, MARK2, PNRC1,
LRRC8B, CHMP4C, PDCL3, RIN3, DDIT4, GOLPH3, SPTBN1, HOXB13, FAM110A, OSER1, LMBRD2, CCDC157, AFTPH, SPIRE2, CORO1C, HSPA1A, WASF2, BAG2, LBR, NRM, FMC1, MAP3K2, TBC1D15, ANP32B, TMEM229B,
ST3GAL1, CALM2, SPAG9, CCDC12, KCTD7, PCNX4, CCT3, ETV6, PDCD6, AFMID, TMEM59, CXADR, BLMH, DUSP2, NDUFS3, EEF1E1, SLC7A8, ZDHHC17, HNRNPK, MAP4K5, EEF2, FEM1A, STOX2, NAXD, ARMC7,
COMMD3, NAA60, FOXJ2, MAP3K14, SLC35B1, RPS7, HDAC6, RAB18, TMEM222, NOMO1, KRT16, ARID5B, NUDT4, AKT1, ACTR1A, NDEL1, TMEM65, NFS1, STPG1, PTPN21, FABP12, DR1, PHC2, DNAJC15, ZNF7,
VDAC3, RB1, PLEKHA2, GRHL3, CNBP, MNT, AVPI1, RUSC2, ZFP28, DACT2, TMEM101, DENND4B, HERPUD2, BCAM, CCDC124, HACD4, NKX6-2, BMP8B, ELF5, ALDH1L1, CTTNBP2NL, TSPAN14, SPARCL1, SLC4A9, ZCCHC14,
HDAC9, GALNS, CSTF3, SLC25A28, GPSM1, NEK2, IL4R, ANKRD50, GPR19, SRM, GOLGA7, EPB41L5, ZSCAN21, CLTC, WSB1, PGS1, NPC2, IARS2, C18orf32, SSB, TRIM7, RASSF1, CISD2, GABARAPL1, AKAP1,
FBXL15, LIN54, CERS2, CLSTN1, DUSP1, SLC40A1, CELA3A, SPPL2B, AP1S1, CYC1, HPCAL4, RASAL1, BBC3, HINFP, SOCS6, CNOT10, SLC37A2, ZNF512, SIMC1, PLEKHA7, CDH1, CHD4, COL5A3, RANBP2, ULK1,
RAB7A, NEGR1, HSPB1, PTHLH, EFL1, ANAPC1, FADS6, TOP2A, IQCF4P, ARL4C, SNX33, TXNL1, POC1A, GNAQ, APBB2, AEN, KRT9, ILK, GSTK1, SPRED1, HEMK1, CALD1, H6PD, NPY, ANK3,
HES1, SLC29A3, EYA1, DSTN, HERPUD1, PIGT, ABR, EPHA2, PAQR7, GSTP1, ATP2B4, TBCE, NDUFS6, G3BP1, TM9SF2, TJP2, RPS6KA5, BCAR1, SCARA5, DACT1, RETN, P2RX4, STXBP6, EAF1, RAD52,
SEMA4B, ORAI1, RRAD, GCNT2, ARSI, STAG1, STK3, IL17RC, SIPA1L1, AGRP, SPPL3, SMO, TEAD1, HDGF, LPP, TRAPPC5, PLCXD1, ARPC2, GSKIP, RNF111, SMC3, SMIM3, PLET1, KCTD9, CDC37L1,
SLC9A8, PTPN13, RBPJ, MGRN1, MSX1, SNRPA, HNRNPH1, BLNK, AFF1, LRRC8C, EIF4ENIF1, SLC22A17, RAF1, TYROBP, DUSP12, HELB, FAM120B, ERP29, ID1, ASCC1, PLIN2, LIN28A, HADHB, UBR2, GRAMD1A,
SASH1, OTUD5, KIF1B, PPP1R14A, BUB1, ASAP1, YIF1B, SMURF2, JUND, CAPN7, LCN9, PRSS3, ARFGAP1, CD151, MGLL, TMEM97, HSPBAP1, CARHSP1, UBC, ABHD14B, CD34, PCCB, ABLIM1, ESRP2, FASLG,
TUFT1, FGF7, BCL9, VAMP2, PRCP, UBE3D, ADAP1, CDC6, PHEX, DNAAF19, TP53, PATJ, NOL11, PPP1R9B, CRLF3, RNF222, PDIA4, RAN, SRSF5, ZMYND8, SEC14L1, FBRSL1, GNPNAT1, STC2, SPG7,
CABP1, VMP1, TRMT10A, ID2, ZFAND2B, NMRAL1, ZFP36, PIKFYVE, ERP44, ANXA2, RAP2A, KPNA4, HIPK1, NAB2, ITGB1, GTF2F2, NUTF2, CPNE3, SKIC8, CDIP1, MAFK, OAZ2, SLC25A12, EHF, ABHD2,
EPHA4, ACP3, PXYLP1, NOTCH3, MSH2, EIF2S2, ADARB2, LRRC1, PRC1, FAM20B, DNAJA1, PCGF5, FBXO28, WASF1, IGSF8, WIPF2, EIF2AK4, PPP6R2, CMTM1, SP2, GIPC2, MAEA, FCF1, GLO1, TARDBP,
XBP1, TXNL4A, TM9SF3, HIC2, PICALM, HSP90AA1, MAN1A1, DERL1, NFATC1, LASP1, CEMIP2, RAD21, RGS3, ELL, KRT18, UBLCP1, PPP2R2C, SPSB1, SLC14A2, TCF4, RNPS1, SRI, PSAP, NOXO1, ATRAID,
RAB4B, ERVFRD-1, WSB2, BNIP3L, CLDN3, YBX3, MIMS2, CDC42BPB, UTP25, STN1
